RBM3 (Homo sapiens): relations recorded in curated interaction databases

RBM3 interacts with AARS2 (IntAct/BioGRID) [PMID 28514442, 33961781]; AP1G2 (BioGRID) [PMID 26472337]; APEX1 (BioGRID) [PMID 28986522]; BLM (BioGRID) [PMID 35271311]; BRD4 (BioGRID) [PMID 35987950]; C3orf70 (BioGRID) [PMID 26472337]; CALCA (BioGRID) [PMID 26472337]; CAND1 (IntAct/BioGRID) [PMID 21145461]; CASC3 (BioGRID) [PMID 26472337]; CCNF (BioGRID) [PMID 36114006]; CCT3 (BioGRID) [PMID 26472337]; CCT4 (BioGRID) [PMID 26472337]; CDK2 (BioGRID) [PMID 21319273]; CDKN2AIPNL (BioGRID) [PMID 26472337]; CDV3 (BioGRID) [PMID 26472337]; CFTR (IntAct) [PMID 36012204]; CHAF1A (BioGRID) [PMID 21209461]; CHM (BioGRID) [PMID 26472337]; CHRNE (BioGRID) [PMID 26472337]; CHTOP (IntAct/BioGRID) [PMID 32296183]; CIT (BioGRID) [PMID 31586073]; COPS5 (IntAct/BioGRID) [PMID 21145461]; CUL1 (IntAct/BioGRID) [PMID 21145461]; CUL2 (IntAct/BioGRID) [PMID 21145461]; CUL3 (IntAct/BioGRID) [PMID 21145461].
RBM3 interacts with CUL4B (IntAct/BioGRID) [PMID 21145461, 28225217]; CUL5 (IntAct/BioGRID) [PMID 21145461]; DAP3 (BioGRID) [PMID 26472337]; DCUN1D1 (IntAct/BioGRID) [PMID 21145461]; DDRGK1 (BioGRID) [PMID 32807901]; DDX60L (BioGRID) [PMID 26472337]; DHX36 (BioGRID) [PMID 33961781]; DICER1 (IntAct) [PMID 33328224]; DNAJC2 (BioGRID) [PMID 35831314]; DNM2 (BioGRID) [PMID 26472337]; DUX4 (IntAct/BioGRID) [PMID 26816005]; EEF1A1 (BioGRID) [PMID 22939629]; EFTUD2 (BioGRID) [PMID 28515276]; ELAVL1 (BioGRID) [PMID 18427544, 26472337, 29395067]; ELAVL2 (BioGRID) [PMID 26472337]; ELOB (BioGRID) [PMID 26472337]; ELOC (BioGRID) [PMID 26472337]; ESR1 (IntAct/BioGRID) [PMID 31527615]; FABP5 (BioGRID) [PMID 26472337]; FAM120A (BioGRID) [PMID 26472337]; FANCD2 (BioGRID) [PMID 31180492]; FAP (BioGRID) [PMID 26472337]; FASTKD2 (BioGRID) [PMID 33961781]; FLYWCH2 (BioGRID) [PMID 26472337]; FN1 (BioGRID) [PMID 19738201].
RBM3 interacts with FOXA1 (BioGRID) [PMID 30572598]; FZR1 (BioGRID) [PMID 33306668]; GATA4 (BioGRID) [PMID 35182466]; H4C1 (BioGRID) [PMID 30804502]; H4C11 (BioGRID) [PMID 30804502]; H4C12 (BioGRID) [PMID 30804502]; H4C13 (BioGRID) [PMID 30804502]; H4C14 (BioGRID) [PMID 30804502]; H4C15 (BioGRID) [PMID 30804502]; H4C16 (BioGRID) [PMID 30804502]; H4C2 (BioGRID) [PMID 30804502]; H4C3 (BioGRID) [PMID 30804502]; H4C4 (BioGRID) [PMID 30804502]; H4C5 (BioGRID) [PMID 30804502]; H4C6 (BioGRID) [PMID 30804502]; H4C8 (BioGRID) [PMID 30804502]; H4C9 (BioGRID) [PMID 30804502]; HDLBP (BioGRID) [PMID 36244648]; HNRNPA0 (BioGRID) [PMID 34133714]; HNRNPA1 (IntAct/BioGRID) [PMID 22939629, 26496610]; HNRNPA2B1 (BIND/IntAct) [PMID 15518812]; HNRNPK (IntAct/BioGRID) [PMID 25416956, 32296183, 34133714, 35271311]; HNRNPLL (BioGRID) [PMID 34133714]; HNRNPR (BioGRID) [PMID 34133714]; IGF2BP2 (IntAct/BioGRID) [PMID 26472337, 31484925].
RBM3 interacts with IGF2BP3 (BioGRID) [PMID 26472337]; IL7R (BioGRID) [PMID 23151878]; ILF2 (BioGRID) [PMID 26472337]; ILF3 (BioGRID) [PMID 26472337]; ITGA4 (BioGRID) [PMID 22623428]; JUP (BioGRID) [PMID 26472337]; KHDRBS2 (IntAct/BioGRID) [PMID 25416956, 29892012, 31515488, 32296183]; KHDRBS3 (IntAct/BioGRID) [PMID 32296183]; KIF27 (BioGRID) [PMID 26472337]; KLHDC10 (BioGRID) [PMID 26472337]; KLHL24 (BioGRID) [PMID 33961781]; LARP7 (BioGRID) [PMID 29845934]; LCK (IntAct/BioGRID) [PMID 31980649]; LIN28A (IntAct) [PMID 34816099]; MAB21L2 (IntAct/BioGRID) [PMID 30833792]; MAGOH (BioGRID) [PMID 26472337]; MAP1LC3A (IntAct) [PMID 20562859]; MAP4K2 (BioGRID) [PMID 32640226]; MAPT (IntAct) [PMID 26269332, 35063084]; MATR3 (IntAct/BioGRID) [PMID 26496610]; MCAT (IntAct/BioGRID) [PMID 28514442, 33961781]; MCM2 (BioGRID) [PMID 25963833]; MEPCE (BioGRID) [PMID 29845934]; MOV10 (BioGRID) [PMID 22658674, 26472337]; MRPL1 (BioGRID) [PMID 26472337].
RBM3 interacts with MRPL12 (BioGRID) [PMID 22939629, 26472337]; MRPL52 (BioGRID) [PMID 26472337]; MRPS18B (BioGRID) [PMID 26472337]; MRPS28 (BioGRID) [PMID 26472337]; MRPS31 (BioGRID) [PMID 26472337]; MRPS6 (BioGRID) [PMID 26472337]; MRPS9 (BioGRID) [PMID 26472337]; MYC (BioGRID) [PMID 35013218, 36424410]; MYCN (BioGRID) [PMID 35013218]; MYPOP (IntAct/BioGRID) [PMID 32296183]; NAGK (IntAct/BioGRID) [PMID 28514442, 33961781]; NCBP2 (BioGRID) [PMID 26472337]; NCBP3 (IntAct) [PMID 26382858]; NFKBIZ (BioGRID) [PMID 26472337]; NGRN (IntAct/BioGRID) [PMID 28514442, 33961781]; NIF3L1 (IntAct/BioGRID) [PMID 28514442, 33961781]; NPM1 (BioGRID) [PMID 30532072]; OVOL2 (BioGRID) [PMID 35896951]; PAIP2B (IntAct/BioGRID) [PMID 28514442, 33961781]; PAPSS2 (BioGRID) [PMID 33961781]; PCBP1 (IntAct/BioGRID) [PMID 32296183]; PHB1 (BioGRID) [PMID 27025967]; PHF14 (BioGRID) [PMID 35271311]; PML (BioGRID) [PMID 30532072]; PRKRA (BioGRID) [PMID 26472337].
RBM3 interacts with PRMT1 (BioGRID) [PMID 33961781]; PRMT5 (IntAct/BioGRID) [PMID 28514442, 33961781]; PRMT6 (BioGRID) [PMID 33961781]; PRMT8 (BioGRID) [PMID 33961781]; PRR3 (IntAct/BioGRID) [PMID 32296183]; PSMA7 (BioGRID) [PMID 22939629]; PTCD1 (BioGRID) [PMID 26472337]; RAB5A (IntAct/BioGRID) [PMID 31980649]; RAF1 (BioGRID) [PMID 36244648]; RALYL (BioGRID) [PMID 26472337]; RARA (BioGRID) [PMID 30532072]; RBM8A (BioGRID) [PMID 26472337]; RBMX (IntAct/BioGRID) [PMID 25416956, 29892012, 32296183, 34133714]; RBMY1A1 (IntAct/BioGRID) [PMID 25416956, 29892012, 32296183]; RBMY1F (IntAct/BioGRID) [PMID 25416956, 32296183]; RBMY1J (IntAct/BioGRID) [PMID 25416956, 32296183]; RBP3 (BioGRID) [PMID 26472337]; RBPMS2 (IntAct/BioGRID) [PMID 32296183]; RC3H1 (BioGRID) [PMID 26170170, 30209976]; RC3H2 (BioGRID) [PMID 30209976]; REST (BioGRID) [PMID 27976729]; RIGI (BioGRID) [PMID 32513696]; RO60 (BioGRID) [PMID 26472337]; RPA1 (BioGRID) [PMID 26472337]; RPL10 (IntAct/BioGRID) [PMID 26496610].
RBM3 interacts with RPL39 (BioGRID) [PMID 26472337]; SF3A2 (BioGRID) [PMID 26472337]; SNRNP70 (BioGRID) [PMID 29802200]; SNRPA (IntAct/BioGRID) [PMID 25416956, 29892012, 31515488, 32296183, 34133714]; SPDL1 (BioGRID) [PMID 30258100]; SPHK1 (IntAct) [PMID 25216046]; SRSF3 (IntAct/BioGRID) [PMID 32296183, 34133714]; SUPV3L1 (IntAct/BioGRID) [PMID 28514442, 33961781]; THUMPD3 (IntAct/BioGRID) [PMID 28514442]; TMEM94 (BioGRID) [PMID 26472337]; TP53 (BioGRID) [PMID 25144556]; TTN (BioGRID) [PMID 26472337]; UBC (BioGRID) [PMID 16196087]; UBE2I (BioGRID) [PMID 34133714]; UBR3 (BioGRID) [PMID 26472337]; UPF1 (BioGRID) [PMID 26472337]; USP14 (BioGRID) [PMID 30425250]; USP34 (BioGRID) [PMID 26472337]; VCAM1 (IntAct) [PMID 22623428]; VCL (BIND) [PMID 15163412]; VIRMA (BioGRID) [PMID 29507755]; WDR74 (BioGRID) [PMID 26472337]; WDR82 (BioGRID) [PMID 35271311]; XPO1 (BioGRID) [PMID 35831314]; YARS2 (IntAct/BioGRID) [PMID 28514442, 33961781].
RBM3 interacts with YLPM1 (BioGRID) [PMID 35271311]; YWHAE (BioGRID) [PMID 26472337]; ZC3H18 (BioGRID) [PMID 29298432]; ZCCHC3 (BioGRID) [PMID 26472337]; ZRANB1 (BioGRID) [PMID 35944360].